# resistance to chemicals: decreased (Calcofluor White) (part 1 of 2)

Organism: Saccharomyces cerevisiae S288C
Source: Saccharomyces Genome Database phenotype annotations

Genes whose perturbation gives this phenotype (494):
- COX11: unspecified, large-scale survey, hypersensitive PMID:9335584; null, systematic mutation set PMID:15715908
- PMT2: null, classical genetics, growth in the presence of CFW is severely impaired PMID:28598353
- TRM9: null, homozygous diploid, competitive growth PMID:16738548
- PGM2: null, classical genetics PMID:9252577
- BUD8: null, classical genetics, hypersensitive PMID:9335584; unspecified, large-scale survey, hypersensitive PMID:9335584
- VPS5 (sorting nexin 1): null, systematic mutation set PMID:16598687; null, homozygous diploid, competitive growth PMID:16738548
- SVL3: null, homozygous diploid, competitive growth PMID:16738548
- VMA8: null, homozygous diploid PMID:16989656
- PGA1: conditional, classical genetics PMID:17615295
- ECM8 (Ecm8p): unspecified, large-scale survey, hypersensitive PMID:9335584
- OPI3: null, systematic mutation set PMID:15715908
- VPS9: null, homozygous diploid, competitive growth PMID:16738548
- ECM5: null, classical genetics, hypersensitive PMID:9335584; unspecified, large-scale survey, hypersensitive PMID:9335584
- BUD7: null, classical genetics PMID:16855022
- IKI3: null, classical genetics PMID:11296232; null, homozygous diploid, competitive growth PMID:16738548
- ASG1: null, classical genetics PMID:11353088; null, classical genetics
- UME6 (DNA-binding transcriptional regulator UME6): null, systematic mutation set PMID:15715908; null, homozygous diploid, competitive growth PMID:16738548
- CLA4: null, systematic mutation set PMID:15715908; null, homozygous diploid, competitive growth PMID:16738548
- MNN11: null, systematic mutation set PMID:15715908; null, homozygous diploid PMID:16989656
- BUD6: null, classical genetics PMID:16362369; null, homozygous diploid, competitive growth PMID:16738548
- YFH7: null, homozygous diploid, competitive growth PMID:16738548
- PER1: null, classical genetics PMID:17021251; reduction of function, classical genetics PMID:17021251
- BSD2: null, homozygous diploid, competitive growth PMID:16738548
- SEC7: overexpression, classical genetics, hypersensitive PMID:33978245
- IRR1: unspecified, heterozygous diploid PMID:17229992
- RHO5: overexpression, classical genetics PMID:12118069
- CYK3: null, systematic mutation set PMID:15715908; null, homozygous diploid, competitive growth PMID:16738548
- BLM10: null, homozygous diploid PMID:22908043
- GAS1: unspecified, classical genetics PMID:7992502; null, systematic mutation set PMID:15715908; null, classical genetics PMID:20102600; 1 more
- GOS1: null, homozygous diploid, competitive growth PMID:16738548
- YPL102C: null, homozygous diploid, competitive growth PMID:16738548
- MNN10: null, systematic mutation set PMID:15715908; null, homozygous diploid PMID:16989656
- NUP2: reduction of function, systematic mutation set PMID:34663920
- SLT2: conditional, classical genetics, permissive temperature, sensitive at low but not high density PMID:15020461; null, systematic mutation set PMID:15715908; null, systematic mutation set PMID:16598687; 5 more
- IDP1: null, homozygous diploid, competitive growth PMID:16738548
- FAB1: null, systematic mutation set PMID:15715908; null, systematic mutation set PMID:16598687
- EAF7: null, homozygous diploid, competitive growth PMID:16738548
- YGR164W: null, homozygous diploid, competitive growth PMID:16738548
- SPT14: unspecified, classical genetics PMID:7992502
- UGP1 (UTP glucose-1-phosphate uridylyltransferase): repressible, classical genetics PMID:9252577; reduction of function, classical genetics PMID:17531808
- VMA13: null, homozygous diploid PMID:16989656
- PDR8: null, classical genetics PMID:11353088
- YCR087W: null, homozygous diploid, competitive growth PMID:16738548
- MCD4: reduction of function, classical genetics PMID:10514566
- REF2: null, homozygous diploid, competitive growth PMID:16738548
- ELP2: null, classical genetics PMID:11296232
- RPC34: unspecified, large-scale survey, hypersensitive PMID:9335584
- ECM23: unspecified, large-scale survey, hypersensitive PMID:9335584
- ARP4: conditional, classical genetics, permissive temperature (28°C), increased sensitivity to cell wall biosynthesis inhibitors PMID:36078161
- RTS1: null, homozygous diploid, competitive growth PMID:16738548
- ROT2: null, classical genetics PMID:22862919
- GRR1 (SCF ubiquitin ligase complex subunit GRR1): null, homozygous diploid PMID:16989656
- SCW10: null, classical genetics PMID:9748433; null, classical genetics PMID:15470100
- SMY1: null, systematic mutation set PMID:15715908
- PEP7: null, homozygous diploid, competitive growth PMID:16738548
- YDR149C: null, homozygous diploid, competitive growth PMID:16738548
- SHE4: null, systematic mutation set PMID:15715908
- LHP1: reduction of function, systematic mutation set PMID:34663920
- SAP30: null, homozygous diploid, competitive growth PMID:16738548
- ECM12: unspecified, large-scale survey, hypersensitive PMID:9335584
- ACT1: conditional, classical genetics, permissive temperature (24°C) PMID:10594004
- ECM31: unspecified, large-scale survey, hypersensitive PMID:9335584
- CWP2: unspecified, large-scale survey, hypersensitive PMID:9335584; null, classical genetics PMID:31537451
- WHI3: null, homozygous diploid, competitive growth PMID:16738548; null, classical genetics, intermediate sensitivity PMID:21320323
- TPM1: null, systematic mutation set PMID:15715908
- SWA2: null, classical genetics PMID:22851130
- ATG15: null, classical genetics PMID:18806213
- DOA1: null, homozygous diploid, competitive growth PMID:16738548
- VPS63: null, homozygous diploid, competitive growth PMID:16738548
- BRE1: null, systematic mutation set PMID:15715908
- RGT2: unspecified, large-scale survey, hypersensitive PMID:9335584
- CDC14: reduction of function, classical genetics, strong sensitivity PMID:36876065
- RPL19B: reduction of function, systematic mutation set PMID:34663920
- BCH1: null, classical genetics PMID:16855022
- YGK1: null, homozygous diploid, competitive growth PMID:16738548
- ACL4: null, homozygous diploid PMID:16989656
- KIN1: reduction of function, systematic mutation set PMID:34663920
- SLA1: null, classical genetics, permissive temperature (24°C) PMID:10594004; null, systematic mutation set PMID:15715908; reduction of function, systematic mutation set PMID:34663920
- FYV10: null, homozygous diploid, competitive growth PMID:16738548
- YMR031W-A: null, homozygous diploid, competitive growth PMID:16738548
- SIT4 (type 2A-related serine/threonine-protein phosphatase SIT4): null, systematic mutation set PMID:16598687
- DSE1: null, homozygous diploid PMID:11309124
- YKE4: null, classical genetics PMID:16760462
- TFC1: null, classical genetics, hypersensitive PMID:9335584; unspecified, large-scale survey, hypersensitive PMID:9335584
- SAC6: null, systematic mutation set PMID:15715908
- BCK1: null, systematic mutation set PMID:15715908; null, homozygous diploid, competitive growth PMID:16738548; null, classical genetics PMID:18486603; 1 more
- CIK1: null, classical genetics PMID:18806213
- RPL8A: null, homozygous diploid, competitive growth PMID:16738548
- KSP1: null, homozygous diploid, competitive growth PMID:16738548
- GUP1 (O-acyltransferase): null, systematic mutation set PMID:15715908; null, classical genetics PMID:16597698; null, classical genetics, strong CFW sensitivity; a Δpil1 Δgup1 double mutant is unable to grow in the presence of CFW; growth PMID:33355361
- SIN3: null, systematic mutation set PMID:16598687
- OYE2: null, homozygous diploid, competitive growth PMID:16738548
- LAS21 (mannose-ethanolamine phosphotransferase LAS21): null, classical genetics, elevated temperature (37°C) PMID:10329735; null, systematic mutation set PMID:15715908; null, classical genetics PMID:18806213
- BUD27: null, classical genetics, SD PMID:35627133
- DOC1: null, systematic mutation set PMID:15715908
- ARL3: null, homozygous diploid, competitive growth PMID:16738548
- PDR10: null, classical genetics PMID:19452121
- ACS1: unspecified, large-scale survey, hypersensitive PMID:9335584
- URA7 (CTP synthase URA7): unspecified, large-scale survey, hypersensitive PMID:9335584; null, homozygous diploid, systematic mutation set PMID:17506111
- IRA2: null, systematic mutation set PMID:15715908; null, homozygous diploid, competitive growth PMID:16738548
- ECM3 (putative ATPase ECM3): unspecified, large-scale survey, hypersensitive PMID:9335584
- CTF4: null, homozygous diploid PMID:16989656
- KSS1: null, classical genetics, partial growth at low concentrations PMID:27400980
- YRR1: null, classical genetics PMID:11353088
- CDC48: conditional, classical genetics, permissive temperature (25°C) PMID:21526151
- YJL193W: null, homozygous diploid, competitive growth PMID:16738548
- TUS1: null, systematic mutation set PMID:15715908
- VPS30 (beclin 1): null, systematic mutation set PMID:16598687
- DPM1: conditional, classical genetics, permissive temperature (28°C) PMID:17397129
- DYN3: null, homozygous diploid, competitive growth PMID:16738548
- MDM20: null, homozygous diploid, competitive growth PMID:16738548
- YPS7: null, classical genetics PMID:16087741; null, homozygous diploid, competitive growth PMID:16738548
- GET2: null, classical genetics PMID:10929718; null, homozygous diploid, competitive growth PMID:16738548
- KEG1: conditional, classical genetics, permissive temperature (25°C), hypersensitive to CW; partially reversed by overexpression of ROT1 PMID:17893149
- ELM1: null, homozygous diploid, competitive growth PMID:16738548; null, classical genetics PMID:24486034
- FPS1 (Fps1p): null, systematic mutation set PMID:15715908; null, homozygous diploid, competitive growth PMID:16738548
- STE12: null, classical genetics, YEPD PMID:30096860
- CDC37: reduction of function, classical genetics, hypersensitive PMID:17220467; reduction of function, classical genetics, slight increase in sensitivity PMID:17220467; reduction of function, classical genetics PMID:40902971
- MYG1: null, homozygous diploid, competitive growth PMID:16738548
- MKS1: unspecified, large-scale survey, hypersensitive PMID:9335584
- ECM29: null, classical genetics, hypersensitive PMID:9335584; unspecified, large-scale survey, hypersensitive PMID:9335584
- BCK2: null, classical genetics PMID:12185498
- SNX4: null, homozygous diploid, competitive growth PMID:16738548
- NPR3 (Npr3p): null, homozygous diploid, competitive growth PMID:16738548
- HCM1: null, homozygous diploid, competitive growth PMID:16738548
- SEC28: null, classical genetics PMID:18806213
- IMP21: unspecified, large-scale survey, hypersensitive PMID:9335584; null, homozygous diploid, competitive growth PMID:16738548
- IKI1: null, classical genetics PMID:11296232
- RPL20A (60S ribosomal protein eL20 RPL20A): null, homozygous diploid, competitive growth PMID:16738548
- VMA7: null, homozygous diploid PMID:16989656
- ZWF1: null, homozygous diploid, competitive growth PMID:16738548
- LTE1 (mitotic regulator LTE1): null, homozygous diploid, competitive growth PMID:16738548
- CDC1: conditional, classical genetics, permissive temperature (27°C) PMID:25165136; conditional, classical genetics, YEPD | permissive temperature (25°C) PMID:33112703
- OST6: null, homozygous diploid, competitive growth PMID:16738548; null, classical genetics, growth in the presence of CFW is mildly impaired PMID:28598353
- YCK1: null, homozygous diploid, competitive growth PMID:16738548
- TRS20: conditional, classical genetics, permissive temperature (27°C) PMID:23049729
- PAT1 (deadenylation-dependent mRNA-decapping factor PAT1): null, classical genetics PMID:11523784; null, systematic mutation set PMID:15715908
- PGS1: unspecified, large-scale survey, hypersensitive PMID:9335584
- VPS51: null, systematic mutation set PMID:15715908
- TRA1: conditional, classical genetics, permissive temperature (30°C) PMID:18616809; dominant negative, classical genetics PMID:20635087; null, classical genetics, permissive temperature (30°C), strong growth defect relative to wt, the tra1-R3456Q single mutant, and tra1-R3389Q,R3390Q double mu PMID:29626083; 1 more
- AKR1: null, homozygous diploid PMID:16989656
- RPB9: null, homozygous diploid PMID:16989656
- ARP1 (actin-related protein 1): null, homozygous diploid, competitive growth PMID:16738548
- AZF1: null, classical genetics, decreased resistance to calcofluor white regardless of carbon source PMID:16467472
- RSP5: reduction of function, classical genetics PMID:17028178
- YNG2 (histone acetyltransferase YNG2): null, classical genetics, mild sensitivity PMID:20635087
- YNL171C: null, systematic mutation set PMID:15715908
- TTI2: conditional, classical genetics, permissive temperature (30°C), severe reduction in growth PMID:27172216; repressible, classical genetics PMID:27172216
- CWH43: unspecified, classical genetics PMID:7992502
- TMN3: null, homozygous diploid, competitive growth PMID:16738548
- ECM11 (Ecm11p): unspecified, large-scale survey, hypersensitive PMID:9335584
- ECM2: null, classical genetics, hypersensitive PMID:9335584; unspecified, large-scale survey, hypersensitive PMID:9335584
- SLN1: unspecified, large-scale survey, hypersensitive PMID:9335584
- CCW14: overexpression, classical genetics PMID:9079899; null, classical genetics PMID:10322008
- ECM15: unspecified, large-scale survey, hypersensitive PMID:9335584
- GWT1: conditional, classical genetics, elevated temperature (33°C) PMID:12714589
- YBP2: null, homozygous diploid, competitive growth PMID:16738548
- SRS2: null, homozygous diploid, competitive growth PMID:16738548
- RPL35A: null, homozygous diploid PMID:16989656
- SEC66: null, homozygous diploid PMID:16989656
- VRP1: null, systematic mutation set PMID:15715908
- SWI4 (SBF complex DNA-binding subunit SWI4): null, systematic mutation set PMID:15715908; null, systematic mutation set PMID:16598687; null, homozygous diploid, competitive growth PMID:16738548; 2 more
- OPI7: null, homozygous diploid, competitive growth PMID:16738548
- RPL37B (60S ribosomal protein eL37 RPL37B): null, homozygous diploid, competitive growth PMID:16738548
- FBP26 (fructose-2,6-bisphosphatase): null, homozygous diploid, competitive growth PMID:16738548
- PRO1: null, homozygous diploid PMID:16989656
- HRR25 (serine/threonine protein kinase HRR25): conditional, classical genetics, permissive temperature (30°C) PMID:12756531; reduction of function, classical genetics, cell wall integrity is compromised in the presence of CFW in the kinase dead mutant with autophospho PMID:40930532
- KTR6: unspecified, large-scale survey, hypersensitive PMID:9335584
- PMT1: null, homozygous diploid, competitive growth PMID:16738548
- SPO7: null, homozygous diploid, competitive growth PMID:16738548
- EDE1: null, systematic mutation set PMID:15715908; null, homozygous diploid, competitive growth PMID:16738548
- FEN2: null, classical genetics, sensitive at both low and high density PMID:15020461
- SEC22: null, systematic mutation set PMID:15715908; null, homozygous diploid, competitive growth PMID:16738548
- GYP1: null, homozygous diploid, competitive growth PMID:16738548
- STF2: unspecified, large-scale survey, hypersensitive PMID:9335584
- HSL1: null, homozygous diploid, competitive growth PMID:16738548
- VTA1 (Vta1p): null, homozygous diploid PMID:15296494; null, homozygous diploid, competitive growth PMID:16738548
- UTR2: null, classical genetics PMID:10757808
- VMA21: null, homozygous diploid PMID:16989656
- YBR134W: null, homozygous diploid, competitive growth PMID:16738548
- GCS1: null, homozygous diploid, competitive growth PMID:16738548
- EST2: null, homozygous diploid, competitive growth PMID:16738548
- ARL1: null, homozygous diploid, competitive growth PMID:16738548
- VMA9: unspecified, classical genetics PMID:7992502; null, classical genetics PMID:14594803
- VAC14: null, systematic mutation set PMID:16598687
- CHL1: null, classical genetics PMID:18806213; reduction of function, systematic mutation set PMID:34663920
- APL2: null, homozygous diploid, competitive growth PMID:16738548
- BRE5: null, systematic mutation set PMID:15715908
- OST3: null, classical genetics PMID:18806213; null, classical genetics, growth in the presence of CFW is severely impaired PMID:28598353
- ECM4: null, classical genetics, hypersensitive PMID:9335584; unspecified, large-scale survey, hypersensitive PMID:9335584
- HSP150: null, classical genetics PMID:21078184
- RXT2: null, homozygous diploid, competitive growth PMID:16738548
- ERG4: null, homozygous diploid, competitive growth PMID:16738548; null, classical genetics PMID:17895367
- EFT2: reduction of function, systematic mutation set PMID:34663920
- VMA4: null, homozygous diploid PMID:16989656
- OPT2 (Opt2p): null, classical genetics PMID:19767828
- SMP1: null, classical genetics PMID:16524906
- NCS2 (Ncs2p): null, homozygous diploid, competitive growth PMID:16738548
- STE20: null, homozygous diploid, competitive growth PMID:16738548
- YLR358C: null, homozygous diploid, competitive growth PMID:16738548
- YNR005C: null, homozygous diploid, competitive growth PMID:16738548
- VMA11: null, homozygous diploid PMID:16989656
- RPB4: null, homozygous diploid PMID:16989656
- PIL1: reduction of function, systematic mutation set PMID:34663920
- CWC15: null, homozygous diploid, competitive growth PMID:16738548
- PTC1: unspecified, classical genetics PMID:7992502; null, classical genetics PMID:20347764; null, classical genetics PMID:25088474; 1 more
- SSE1: null, homozygous diploid PMID:16989656
- SWC5: null, systematic mutation set PMID:15715908
- PGM1: null, classical genetics PMID:9252577
- LDB7 (Ldb7p): null, homozygous diploid, competitive growth PMID:16738548
- WHI2 (Whi2p): null, classical genetics, sensitive at low but not high density; strain dependent PMID:15020461
- ECM34: unspecified, large-scale survey, hypersensitive PMID:9335584
- LEA1: null, systematic mutation set PMID:15715908
- IRE1: null, classical genetics, elevated temperature (37°C) PMID:18971375; null, classical genetics PMID:18971375
- ECM30: unspecified, large-scale survey, hypersensitive PMID:9335584
- OPI1: null, homozygous diploid, competitive growth PMID:16738548
- HCA4: unspecified, large-scale survey, hypersensitive PMID:9335584
- CSM1: null, homozygous diploid, competitive growth PMID:16738548
- SWF1: null, homozygous diploid, competitive growth PMID:16738548; null, homozygous diploid PMID:16989656
- ECM14: null, classical genetics, hypersensitive PMID:9335584; unspecified, large-scale survey, hypersensitive PMID:9335584
- VAM3 (SNAP receptor VAM3): null, homozygous diploid, competitive growth PMID:16738548
- YCL007C: null, homozygous diploid PMID:16989656
- VPS60 (Vps60p): null, homozygous diploid, competitive growth PMID:16738548
- VAN1: unspecified, large-scale survey, hypersensitive PMID:9335584; null, systematic mutation set PMID:15715908
- COR1: null, homozygous diploid, competitive growth PMID:16738548
- SAC7: null, homozygous diploid, competitive growth PMID:16738548
- BUD14: null, homozygous diploid, competitive growth PMID:16738548
- SRN2: null, classical genetics, severe sensitivity PMID:21320323
- PTP2: null, homozygous diploid, competitive growth PMID:16738548
- VPS45: null, homozygous diploid PMID:16989656
- LOC1 (Loc1p): null, homozygous diploid PMID:16989656
- SMI1: null, systematic mutation set PMID:15715908; null, systematic mutation set PMID:16598687; null, homozygous diploid, competitive growth PMID:16738548; 1 more
- NGG1: null, classical genetics PMID:18616809
- BRO1: null, homozygous diploid, competitive growth PMID:16738548
- GDH3: unspecified, large-scale survey, hypersensitive PMID:9335584
- AIM26: null, homozygous diploid, competitive growth PMID:16738548
- MST1: null, systematic mutation set PMID:15715908
- ECM19: null, classical genetics, hypersensitive PMID:9335584; unspecified, large-scale survey, hypersensitive PMID:9335584
- YDJ1: unspecified, large-scale survey, hypersensitive PMID:9335584; null, classical genetics, permissive temperature (23°C) PMID:17237519; null, classical genetics PMID:22851130; 1 more
- IFM1: unspecified, large-scale survey, hypersensitive PMID:9335584
- MNL1: null, homozygous diploid, competitive growth PMID:16738548
- TRS85: null, homozygous diploid, competitive growth PMID:16738548
- TMA19: null, homozygous diploid, competitive growth PMID:16738548
- RRD1: null, classical genetics PMID:10660069
- NCS6: null, homozygous diploid, competitive growth PMID:16738548
- RGP1: null, homozygous diploid, competitive growth PMID:16738548
- YDL162C: null, homozygous diploid, competitive growth PMID:16738548
- ATS1: null, classical genetics PMID:11994165; null, homozygous diploid, competitive growth PMID:16738548
- ISR1: null, classical genetics PMID:32579556
- SNG1: overexpression, classical genetics PMID:27033517
- SPF1: null, classical genetics, hypersensitive PMID:10361284
- CLN2 (cyclin CLN2): null, homozygous diploid, competitive growth PMID:16738548
- AHK1: null, homozygous diploid, competitive growth PMID:16738548
- HOC1: null, homozygous diploid, competitive growth PMID:16738548
- LDB19: null, homozygous diploid, competitive growth PMID:16738548

Parent terms: is a resistance to chemicals: decreased
